Organism: Homo sapiens
Source: MSigDB 2026.2.Hs, Human Phenotype Ontology

Members (6):
- CBL (Cbl proto-oncogene)
- TET2 (tet methylcytosine dioxygenase 2)
- ASXL1 (ASXL transcriptional regulator 1)
- RUNX1 (RUNX family transcription factor 1)
- SRSF2 (serine and arginine rich splicing factor 2)
- LYST (lysosomal trafficking regulator)

Gene list: HP_INCREASED_CD25_MAST_CELL_PROPORTION
Increased CD25+ mast cell proportion. An increased proportion of mast cells are positive for the cell surface marker CD25 (also called interleukin-2 receptor alpha chain). [PMID:15371947, PMID:18684881, PMID:22222639]
Exact source: HP:0031408
